GO term: folic acid:proton symporter activity
Species: Gallus gallus
Database: Gene Ontology annotations
Description: Enables the transfer of a solute or solutes from one side of a membrane to the other according to the reaction: folic acid(out) + H+(out) = folic acid(in) + H+(in). The main folic acid symporter is the Proton-Coupled Folate Transporter (PCFT/SLC46A1), which has similar affinity for transport of reduced folates (5-methyl THF, 5-formyl THF) and folic acid.
Identifier: GO:0140211
Parent terms: is a folic acid transmembrane transporter activity; is a solute:proton symporter activity
Aspect: molecular function
Evidence codes: IDA direct assay; IEA electronic annotation

Genes annotated directly (1):
- SLC46A1 (solute carrier family 46 member 1): enables, IDA PMID:34040256; IEA
